# increased urine uric acid level

Organism: Mus musculus
Source: Mouse Genome Informatics, Mammalian Phenotype annotations of single-gene genotypes

greater amount in the urine of the final oxidation product of purine catabolism in humans and primates, but which in rodents and most other mammals is normally is further oxidized by uricase to allantoin that is excreted in the urine

Genes whose perturbation gives this phenotype (8):
- Uox (urate oxidase): Uox<tm1Bay>/Uox<tm1Bay> PMID:11316859
- Hnf1a (HNF1 homeobox A): Hnf1a<tm1Mya>/Hnf1a<tm1Mya> PMID:8598044; Hnf1a<tm2Mya>/Hnf1a<tm2Mya> PMID:8598044
- Slc22a12 (solute carrier family 22 (organic anion/cation transporter), member 12): Slc22a12<tm1Oka>/Slc22a12<tm1Oka> PMID:20544513
- Cebpd (CCAAT/enhancer binding protein delta): Cebpd<tm1Pfj>/Cebpd<tm1Pfj> PMID:16873376; Cebpd<tm1Pfj>/Cebpd<+> PMID:16873376
- Ahr (aryl-hydrocarbon receptor): Ahr<tm1Yfk>/Ahr<tm1Yfk> PMID:22232670
- Umod (uromodulin): Umod<tm1Xrw>/Umod<tm1Xrw> PMID:20591941
- Igk (immunoglobulin kappa chain complex): Igk<tm1.1Cog>/Igk<tm1.1Cog> PMID:16543471
- Abcg2 (ATP binding cassette subfamily G member 2 (Junior blood group)): Abcg2<tm1Ahs>/Abcg2<tm1Ahs> PMID:22473008

Further genes annotated to more specific terms (1):
- Slc2a9 (solute carrier family 2 (facilitated glucose transporter), member 9)

Identifier: MP:0009810
Synonyms: hyperuricosuria; uricosuria
Parent terms: is a abnormal urine uric acid level
Child terms with annotated genes: uraturia (2)
